Maturity onset diabetes of the young
Mus musculus, Enrichr library KEGG 2019 Mouse

Set type: genes taking part in a curated pathway
Resource: https://www.kegg.jp/

Genes (27):
Bhlha15 Foxa2 Foxa3 Hes1 Hhex Hnf1a Hnf1b Hnf4a Hnf4g Iapp Ins1 Ins2 Mafa Gck Mnx1 Neurod1 Neurog3 Nkx2-2 Nkx6-1 Nr5a2 Onecut1 Pax4 Pax6 Pdx1 Pklr
Rfx6 Slc2a2
